Organism: Homo sapiens
Source: Harmonizome dataset GO Biological Process Annotations 2025
Set type: biological process
Association: gene-biological process associations from curated gene annotations
Measurement: association by literature curation

Genes (12):
AURKB BUB3 CDK1 CHAMP1 KCNN4 KNL1 KNTC1 MTBP SPDL1 TTK ZW10 ZWILCH

Gene set: protein localization to kinetochore
Any process in which a protein is transported to, or maintained at, the kinetochore. (Gene Ontology, GO_0034501)
Link: http://amigo.geneontology.org/amigo/term/GO:0034501
